Organism: Mus musculus
Source: miEAA, GO Annotations indirect mature

microRNAs (11):
- mmu-miR-136-5p
- mmu-miR-15a-5p
- mmu-miR-181a-5p
- mmu-miR-200a-3p
- mmu-miR-200b-3p
- mmu-miR-301b-3p
- mmu-miR-425-5p
- mmu-miR-466a-3p
- mmu-miR-466d-3p
- mmu-miR-541-5p
- mmu-miR-7b-5p

microRNA set: nuclear membrane disassembly (GO:0051081)
